cellular pigment accumulation
Arabidopsis thaliana, Gene Ontology annotations

The aggregation of coloring matter in a particular location in a cell, occurring in response to some external stimulus.

Identifier: GO:0043482
Parent terms: is a cellular pigmentation; is a pigment accumulation; is a cellular response to stimulus
Aspect: biological process
Evidence codes: IMP mutant phenotype

Genes annotated directly (1):
- ATG10 (autophagocytosis-associated family protein): involved in, IMP PMID:20085894
